Organism: Xenopus tropicalis
Source: Gene Ontology annotations
Aspect: molecular function
Evidence codes: IEA electronic annotation

Genes annotated directly: enables, IEA (6):
cnga1, cnga2, cnga3, cnga4, cngb1, cngb3

GO term: intracellularly cyclic nucleotide-activated monoatomic cation channel activity
Enables the transmembrane transfer of a monoatomic cation by a channel that opens when intracellular cyclic nucleotide has been bound by the channel complex or one of its constituent parts.
Identifier: GO:0005221
Synonyms: intracellular cyclic nucleotide activated monoatomic cation channel activity; intracellular cyclic nucleotide-activated monoatomic cation channel activity
Parent terms: is a intracellularly ligand-gated monoatomic ion channel activity; is a cyclic nucleotide-activated monoatomic ion channel activity; is a ligand-gated monoatomic cation channel activity
Child terms with annotated genes: intracellularly cAMP-activated cation channel activity (6); intracellularly cGMP-activated cation channel activity (6)
